Organism: Caenorhabditis elegans
Source: WormEnrichr library GO Biological Process AutoRIF
Set type: genes linked to the term through PubMed papers that mention both

Genes (9):
- mls-2 (Homeobox protein mls-2)
- madd-2 (E3 ubiquitin-protein ligase TRIM9)
- unc-6 (Netrin unc-6)
- unc-73 (CRAL-TRIO domain-containing protein;DH domain-containing protein;Rho guanine nucleotide exchange factor 26;Triple functional domain protein)
- unc-33 (Amidohydrolase-related domain-containing protein;Protein unc-33)
- hlh-17 (Helix-loop-helix protein 17)
- vab-3 (Paired box protein 6 homolog)
- unc-40 (Netrin receptor unc-40)
- ptr-10 (SSD domain-containing protein)

Set: regulation of dendrite extension (GO:1903859)
